transcytosis
Macaca mulatta, Gene Ontology annotations

The directed movement of endocytosed material through the cell and its exocytosis from the plasma membrane at the opposite side.

Identifier: GO:0045056
Parent terms: is a vesicle-mediated transport; is a multicellular organismal process
Child terms with annotated genes: immunoglobulin transcytosis in epithelial cells (2); amyloid-beta clearance by transcytosis (6)
Aspect: biological process
Evidence codes: IBA biological aspect of ancestor; IEA electronic annotation

Genes annotated directly (4):
- IGF1R (insulin like growth factor 1 receptor): involved in, IEA
- RAB17 (RAB17, member RAS oncogene family): involved in, IEA
- AGER (advanced glycosylation end-product specific receptor): involved in, IEA
- USO1 (USO1 vesicle transport factor): involved in, IBA

Further genes annotated to more specific terms (7):
- RAB11B (RAB11B, member RAS oncogene family)
- PIGR (polymeric immunoglobulin receptor)
- LRPAP1 (LDL receptor related protein associated protein 1)
- LRP1 (LDL receptor related protein 1)
- CLTC (clathrin heavy chain)
- PICALM (phosphatidylinositol binding clathrin assembly protein)
- RAB11A (RAB11A, member RAS oncogene family)
